Organism: Homo sapiens
Source: Enrichr library DepMap WG CRISPR Screens Broad CellLines 2019
Set type: genes whose CRISPR knockout reduces the fitness of a cancer cell line
Resource: https://depmap.org/

Genes (444):
AAAS, ABT1, ACOT12, ACSL3, ACTG1, ACTR3, AIF1, AIP, ALG6, ALG8, ANKRD17, ANKRD23, ANKRD52, APC, ARF1, ARF6, ARID3A, ARMC6, ARPC2, ASF1B, ASPM, ATG2A, ATP13A1, ATP5F1A, ATP5MC1,
ATP5MG, ATP5PB, ATP5PO, ATP6V1G2, ATXN7L3, B3GAT3, B3GNT3, BAG6, BAK1, BAZ1B, BAZ2A, BIRC6, BRAT1, BRD2, BRIP1, BRMS1, BRPF1, BTG1, C11orf68, C19orf25, C3orf38, C4A, C6orf15, CAB39, CABP4,
CAMSAP2, CARS2, CCDC51, CCDC6, CCDC85B, CCP110, CD2BP2, CDC25A, CDC25B, CDK2AP2, CDK4, CDSN, CEP55, CEP97, CEPT1, CFB, CHCHD3, CIT, CLK2, CLPB, CLPS, CLUH, CNIH2, COA5, COA6,
COG5, COG6, COQ5, COQ7, COX10, COX11, COX6A1, CPAMD8, CPNE5, CS, CST3, CTAGE9, CTDNEP1, CUL7, CWC25, CYFIP1, DCAF15, DCPS, DDI2, DDX19B, DDX28, DDX39B, DHX29, DHX30, DMAC1,
DNAJA1, DNAJB1, DNAJB6, DNAJC19, DOLPP1, DYNC1LI2, ECT2L, EEF1E1, EHBP1L1, EHMT2, EIF4E2, EIPR1, ELOF1, ERBB2, ERBB3, ERCC4, ESRRA, EXOC2, EXT2, EXTL3, FAAP100, FAHD2A, FAM219A, FANCD2, FANCF,
FANCG, FBXO42, FCGR1BP, FDX1, FDX2, FIBP, FIS1, FLII, FOSL1, FOXM1, FOXRED1, FRG2C, FSCN2, GAS2L2, GATAD2A, GATC, GFM2, GFPT1, GGNBP2, GIGYF2, GLRX3, GNG3, GNL1, GOLGA6L6, GPAT2,
GPHRA, GSTM4, GTF2H2, GTF2I, GTPBP10, H2AC7, H2BC10, H2BC12, H2BC15, H2BC21, H2BC5, H3-5, H4C15, HAX1, HERC1, HERC2, HLA-E, HMBS, HNRNPA1L2, HNRNPCL1, HNRNPH3, HNRNPUL2, HSP90AB1, HSPA1B, HSPA1L,
HTRA2, HTT, IDH3A, IHO1, IMPDH1, INTS12, ISYNA1, JHY, JUNB, KDM1A, KIF15, KIF18B, KIF2C, KIFBP, KMT2D, KMT5A, KPNA6, KRT18, KRT7, KXD1, LCE1E, LCMT1, LEMD2, LIMS1, LPAR2,
LSM10, LST1, LTBP3, LY6G5C, MAD2L1BP, MAJIN, MAP3K11, MARCHF5, MARCHF6, MBNL1, MCM8, MCRS1, MDC1, MICB, MON2, MPI, MRM2, MRM3, MRPL23, MRPL24, MRPL30, MRPL37, MRPL44, MRPL46, MRPL47,
MRPL48, MRPL51, MSL1, MTA2, MTG1, MTRF1L, MTRNR2L1, MTX2, MUS81, MXRA7, MYCBP, NAA40, NARS2, NDUFA5, NDUFAF4, NDUFAF7, NDUFB2, NDUFB3, NDUFB7, NDUFC1, NDUFC2, NDUFS1, NDUFS8, NDUFV1, NEU1,
NFATC2IP, NGLY1, NPAS4, NPIPA5, NPIPB5, NSRP1, NSUN4, NUBPL, NUP37, NUP58, OGA, OPA1, OR10C1, OR2A1, OR4A47, OR4C15, OR4N2, OR5L2, OR8A1, OST4, OTUB1, OVOL2, P2RX2, PABIR1, PACS1,
PCNX3, PDCD6IP, PDCL, PDCL3, PDE12, PFDN4, PGM3, PGPEP1, PIGH, PIGW, PIP5K1A, PITRM1, PLAA, PMM2, PNISR, POLG, POM121C, POTEI, PPIAL4A, PPME1, PPP2R2A, PRAMEF17, PRAMEF5, PRKAR1A, PRP4K,
PRPF39, PSAT1, PSMD9, PSORS1C1, PSORS1C2, PTCD1, PTGES3, PTMA, RAB18, RAB1B, RAB7A, RABGEF1, RAC3, RAD1, RBM15, RBM18, RBM27, RBM33, RBM5, RBSN, REX1BD, REXO2, RFWD3, RHOA, RILPL2,
RNASEH2A, RNF214, RNF26, RNH1, RPUSD4, SAP130, SCGB1D1, SCYL1, SEMA4C, SET, SGPP1, SIPA1, SLC22A25, SLC26A8, SLC35B2, SLC39A10, SLC4A5, SLF1, SMARCA4, SMARCA5, SMUG1, SOCS3, SOX9, SPAG5, SPDYE1,
SSB, SSBP4, SSR1, SSR2, ST20, STAMBP, STK11, STN1, STRA13, STT3A, STUB1, SUDS3, SYNCRIP, TAF6L, TAP1, TBC1D16, TBL1XR1, TEAD3, TECR, TEFM, TEKT4, TEPSIN, TFAP4, THUMPD1, TIMM17A,
TIMM8B, TM2D2, TM2D3, TMCO6, TMEM127, TMEM165, TMEM240, TMEM82, TNPO1, TNXB, TP53, TPBGL, TRAF2, TREML2, TRIM10, TRIM49C, TRIP13, TRIT1, TRMT10C, TRNAU1AP, TROAP, TRUB2, TUBA1A, TULP1, TVP23C,
TWF1, TYMS, UAP1, UBE2C, UBE2G2, UBE2J2, UBR3, UCHL5, UGCG, UGP2, UQCC2, USP35, UTP6, UXS1, VCPIP1, VPS26A, VPS39, VPS45, VPS4B, VPS52, VPS54, WBP1L, WDR83, WDR83OS, WHR1,
WWTR1, XPOT, XYLT2, YIF1A, YJEFN3, YTHDF2, ZBTB12, ZBTB7A, ZFAND3, ZFP57, ZNF133, ZNF335, ZNF33B, ZNF506, ZNF511, ZNF675, ZNF714, ZNHIT1, ZNRD2

Gene set: HCC1143
